Organism: Mus musculus
Source: Gene Ontology annotations
Aspect: biological process
Evidence codes: IBA biological aspect of ancestor; IDA direct assay; IEA electronic annotation; IMP mutant phenotype; ISO sequence orthology

Genes annotated directly (11):
- Ank3 (ankyrin 3, epithelial): involved in, IDA PMID:20877009
- Arhgef18 (Rho/Rac guanine nucleotide exchange factor 18): involved in, ISO
- Cgnl1 (cingulin-like 1): involved in, IBA; IEA; ISO
- Dsp (desmoplakin): involved in, IMP (has input Gja1; has input Pkp2; has input Ctnnb1) PMID:16917092
- Hepacam (hepatocyte cell adhesion molecule): involved in, IBA; IEA
- Jak1 (Janus kinase 1): involved in, ISO
- Pak2 (p21 (RAC1) activated kinase 2): involved in, IEA; ISO
- Sptbn4 (spectrin beta, non-erythrocytic 4): involved in, IDA PMID:20877009; IDA (occurs in intercalated disc) PMID:24445605
- Tjp1 (tight junction protein 1): involved in, IMP (occurs in microvascular endothelial cell) PMID:25753039; IBA; ISO
- Tjp2 (tight junction protein 2): involved in, IBA
- Tjp3 (tight junction protein 3): involved in, IBA

Further genes annotated to more specific terms (14):
- Dlg5 (discs large MAGUK scaffold protein 5)
- Scrib (scribbled planar cell polarity)
- F11r (F11 receptor)
- Mapk8 (mitogen-activated protein kinase 8)
- Ildr1 (immunoglobulin-like domain containing receptor 1)
- Flna (filamin, alpha)
- Lsr (lipolysis stimulated lipoprotein receptor)
- Cdh5 (cadherin 5)
- Mpp7 (membrane protein, palmitoylated 7 (MAGUK p55 subfamily member 7))
- Mapk9 (mitogen-activated protein kinase 9)
- Cttn (cortactin)
- Actb (actin, beta)
- Actn4 (actinin alpha 4)
- Actg1 (actin, gamma, cytoplasmic 1)

GO term: protein localization to cell-cell junction
A process in which a protein is transported to, or maintained, in a location within a cell-cell junction.
Identifier: GO:0150105
Parent terms: is a protein localization to cell junction
Child terms with annotated genes: protein localization to tricellular tight junction (4); protein localization to adherens junction (5); protein localization to basal ectoplasmic specialization (1); protein localization to bicellular tight junction (6)
